# Abnormal lymphocyte count

Organism: Homo sapiens
Source: Human Phenotype Ontology gene annotations

Any abnormality in the total number of lymphocytes in the blood.

Genes with this phenotype in their diseases (2):
- SP110 (SP110 nuclear body protein): Hepatic veno-occlusive disease-immunodeficiency syndrome (ORPHA:79124, very frequent)
- CD3E (CD3 epsilon subunit of T-cell receptor complex): immunodeficiency 18 (OMIM:615615, 1/1)

Genes in whose patients this phenotype was looked for and not seen (2):
- MALT1 (MALT1 paracaspase): combined immunodeficiency due to MALT1 deficiency (OMIM:615468, 0/2)
- STIM1 (stromal interaction molecule 1): combined immunodeficiency due to STIM1 deficiency (OMIM:612783, 0/3)

Further genes annotated to more specific terms (204):
ACP5, ADA, ADA2, ADAMTS3, AK2, ALG12, AP1S3, ARHGEF1, ARPC1B, ATM, ATP11A, ATRX, B2M, BCL11B, BRAF, BTK, BTNL2, C1GALT1C1, CARD11, CASP10, CCBE1, CD247, CD3D, CD3G, CD40LG,
CD79A, CD79B, CDCA7, CDH23, CHD7, CIITA, CLPB, COPG1, COPZ1, CORO1A, CTLA4, CTNNBL1, CTPS1, CXCR4, CYBC1, DCLRE1B, DCLRE1C, DEF6, DMRT2, DNMT3B, DOCK2, DOCK8, EIF2AK3, ELANE, ELF4,
EPG5, EXTL3, FAS, FASLG, FAT4, FBXL4, FCHO1, FLT3LG, FLVCR1, FNIP1, FOCAD, FOXN1, G6PC3, GALE, GATA2, GFI1, GINS1, GINS3, GTF2H5, HELLS, HLA-DRB1, ICOS, ICOSLG, IFIH1, IGHM,
IGLL1, IKBKG, IKZF1, IKZF2, IKZF3, IL27RA, IL2RA, IL2RG, IL36RN, IL6ST, IL7, IL7R, IRAK1, IRF1, IRF4, ITPR3, IVNS1ABP, JAK3, KNSTRN, LAT, LBR, LMNB2, LRBA, LYN, MAN2B2,
MAP3K14, MCM10, MDM4, MSN, MTHFD1, MYD88, MYSM1, NAE1, NAF1, NBN, NCAPG2, NCKAP1L, NFKB2, NFKBIA, NHEJ1, NR3C1, NRAS, PGM3, PI4KA, PIK3CD, PIK3CG, PIK3R1, PNP, POLD1, POLD3,
POMP, PRIM1, PRKCD, PRKDC, PSMB4, PSMB9, PTCRA, PTEN, PTPRC, RAC2, RAG1, RAG2, RAP1B, RBSN, RC3H1, RECQL4, REL, RFX5, RFXANK, RFXAP, RIPK1, RMRP, RNASEH2B, RNF31, RNU6ATAC,
RPA1, RRAS2, SAMD9, SASH3, SAT1, SGPL1, SH2D1A, SKIC2, SKIC3, SLC19A1, SLC39A7, SMARCAL1, SPI1, SPP1, SPRED2, SRP19, STAT1, STAT2, STAT4, STAT5B, STING1, STK4, SYK, TBX2, TCF3,
TCIRG1, TCN2, TERC, TERT, TFR2, TINF2, TLR7, TLR8, TNFAIP3, TNFRSF9, TOM1, TOP2B, TP53, TPP2, TRAF3, TRNT1, TTC7A, TTI2, UHRF1, UNC119, USP48, USP8, WAS, WDR1, XIAP,
XRCC4, YWHAZ, ZAP70, ZBTB24

Identifier: HP:0040088
Synonyms: Abnormal lymphocyte counts; Abnormal number of lymphocytes; Abnormal numbers of lymphocytes; Abnormality of lymphocyte number
Parent terms: is a Abnormal lymphocyte morphology; is a Abnormal leukocyte count
Child terms with annotated genes: Decreased total lymphocyte count (129); Abnormal total B cell count (78); Abnormal total T cell number (62); Increased total lymphocyte count (19)
